Organism: Mus musculus (genes given as human orthologs)
Source: ChEA3, literature ChIP-seq library
Content: genes bound by the factor in one published ChIP-seq study

Putative targets (926):
RABEP1, SEZ6, PRKCH, TXNDC11, IL1B, KCNN3, PROKR1, COL12A1, ARRB2, LAPTM4A, ABCG2, CELF4, SULF1, INCENP, PDSS1, SLF2, POU4F3, LRRC58, CASD1, LRTM1, ATP5MC3, LTBP1, DAD1, WNT2B, DNAJC22,
SUCNR1, SEMA3F, FGF13, PRH1, EPAS1, PLA2G4A, RUFY1, PSAPL1, RND3, BMP6, LYST, FRK, PLA2G4E, TREML4, UBE2E2, FBXL21P, SIAH3, RARG, FAR1, KLHL11, CGA, AXIN1, CRIP3, EIF3D, KDR,
FAM124B, MTOR, PDHA1, MAT2B, SPRY1, KCTD3, GJA1, TRAF7, OPCML, STK31, FOXG1, AIF1L, CCDC136, MIR383, PSMC3IP, ZMYND11, SLA2, SRP72, ADPGK, TOP1, AGBL4, SYDE2, MPPE1, POU5F2, HLCS,
TPK1, WDR75, COL11A1, MRPL45, MEGF9, TOR1AIP2, APOA1, TTC8, SNORD17, PPARGC1B, PCP4, ANKAR, UBE2E1, SNX10, DYNLRB1, TYRP1, UROS, SLITRK5, STEAP1, FILIP1, GPATCH2, CBR3, CMYA5, CNTN3, CLCA3P,
KCNH8, IFFO1, LMBRD1, PAQR6, ADARB2, FNBP1L, COL25A1, PLRG1, EDA2R, FRAT1, CCDC70, ALK, CDON, CAST, SH2D4B, FAM50A, PDE6H, ANKRD6, PLIN4, RPS28, SPATS2, SH3RF3, GPLD1, HAPLN1, GNE,
SH3RF2, SETDB1, MIR764, LHFPL4, SYT11, ATF7, TTC7B, SNPH, KCNK5, CDKN3, IDO2, NQO2, KCNIP1, MARCO, P2RY1, CORO2B, RAB1A, WLS, DLGAP2, SLC1A4, TLL2, MYO1D, PSMB7, PPP6C, EPHB2,
KCNT2, ZNF112, SLC35F3, GRM4, PCSK5, PWP2, TINAGL1, KCTD15, ANKDD1B, PISD, OSBPL10, ODAD4, STAU2, COBL, AGL, SON, COL3A1, FARP2, CDH20, SLC28A3, RNF19B, TMEM232, NPFFR2, COL26A1, SLITRK4,
USH2A, SPRY4, KCNU1, SULF2, GNB1L, UBE4A, TNK1, IL12RB2, WDR70, PCDH10, FGL1, TBL1X, CNKSR3, RIPK4, ATP5MC2, DCUN1D3, DIS3L, MTHFR, CTNNBL1, YIPF5, SPOPL, GKAP1, HOXB13, GABRA4, GP2,
TNC, WDR19, LRRC10B, PLEKHM3, PTPRM, TM4SF1, PUS10, RGS14, PAPPA, CNIH3, KISS1, NRP2, ARGLU1, PLAUR, PCDH7, KCND2, CSHL1, AASDH, CIDEC, RNF14, FOXH1, MEX3B, HSPA9, EIF4G1, ANO4,
CTNNA1, GUCA2A, DCLK2, MAD1L1, ANKRD44, FBP2, ANXA11, LRRC23, RCN1, SPINK13, CHRNA7, GLCE, ARHGEF15, HMGN5, CREB3L4, POLR3K, FRMD4A, FGF7, DIO3, CRYGN, CHST9, LRRC4C, NT5E, HS3ST2, CD200,
EPHA7, CBLN2, IL15, SPAG6, ZP2, ETAA1, SDCCAG8, CCNH, CYB561, SERPINA11, MIR335, CDC25C, SORCS3, SSBP3, HPCAL4, LPIN2, MYL10, JUP, ISL1, GPT, ATP8B3, DLGAP1, MON1B, ST8SIA4, SEM1,
INHBA, JSRP1, ATXN10, PTPN23, GAPDH, SLC44A3, GAST, NFIA, OLFM4, INTS5, ITGA9, CLCC1, MCTP2, BTC, USP31, VWC2, SMU1, SOX11, SORCS2, CABYR, CDH9, CPA6, SIAH2, WHR1, ANKRD24,
FLRT2, FAF1, SLC40A1, ZFAND5, DAPK2, NTM, VIM, ALDH1L2, CTNNA3, SAMD4A, IGFBP2, ACLY, USP38, PDE7B, LPIN3, AGRN, LPL, GTPBP1, GCLC, ANKRD22, ADGRL4, IFNG, MIR873, STARD4, CD109,
KPNA6, SECISBP2, CDH8, PDE3A, TCEA1, SSPN, PLXND1, SLC25A5, PLA2G2F, GNG13, DYTN, ST3GAL3, PEX2, RPH3AL, OLFML1, CUL3, LRP1B, PCBD1, GBP6, PIK3C3, IHO1, CRIM1, HS3ST1, VARS1, CCDC90B,
DLEU2, TCF4, AIMP1, SEC13, VRK1, UBAP2, TTLL7, BTF3L4, RSF1, NCKAP5, WAC, SLC27A3, INTS3, MYOM2, COMMD10, PROK2, SLC43A1, TRIB2, RAB6B, EML5, SQOR, URGCP, BIN3, RAPH1, KMT2E,
S1PR3, TBKBP1, CHL1, MTMR12, RAD51B, DOLPP1, MRPS23, ICAM2, HSDL2, COPG1, CDK17, MAST3, MEOX1, GSR, GNAT3, PLPP5, KLHL5, GLRA1, TTC14, F3, DUSP21, RIPK2, SLC23A2, LY75, DXO,
SLC2A4, EEF2, FLNC, GATA6, HCN4, LMOD3, ROBO2, CPNE5, GTSF1, MKI67, GRAMD2B, RPH3A, UBE2E3, MEX3C, MTPN, ABTB3, TJP2, RBMY1A1, LRRC42, ARK2C, GSTM5, GATAD2A, SAPCD1, TAS1R2, SPDL1,
SERTAD2, RAP1B, ABCC3, PSMC4, DCAF6, TBL1XR1, MIR190A, ATP6V0A1, USP12, VEGFA, CHORDC1, GGH, UAP1, PRELID3B, SLC35F1, TMX3, SIRT1, PABPC1, SIL1, GADL1, LRRTM4, EP300, MAP3K1, C1QTNF1, SLC22A7,
MSRB3, RGS6, FOXI2, BPHL, RGMA, MYO9A, TIMM44, KDM3B, SPSB2, GFRA1, PRKD1, SERINC5, SLC26A7, BACH2, HYCC2, ZIC1, CDC7, CACNA1G, PTPRK, GHRH, EPC2, DACH1, JDP2, ARSG, TRIOBP,
ATIC, CTNNB1, IKZF4, KYAT1, SEMA3A, GMNN, CUX2, INO80C, NSF, DAB1, MED23, ITGA3, GRPR, TIAM2, RAB3C, MGAT5B, EMID1, POM121, STAT5A, GJB4, PRDX5, PFN2, SLC35G3, SMYD3, DOCK11,
RPS27, CASTOR2, FNDC1, NDFIP2, RPS29, HIC2, GALR1, GLIPR1L1, EDNRB, OLFM1, SLC47A1, GPR151, LONRF1, MNT, RHOB, MIR874, MARCKS, CDC5L, HEMK2, VAT1, AKAP7, THSD7B, MC2R, ASGR2, FOXB1,
CNGA3, INO80D, RSL1D1, DHX40, AGTRAP, IRAK2, PARP11, MRPS22, FSTL1, SMURF2, ITGA4, ZKSCAN2, SHROOM4, PLXDC2, UPRT, SNORD2, RAB2B, SYTL3, MRPS28, NT5DC3, UGT3A1, CASK, BANF1, PPP1R1C, PTCHD1,
DNAJC7, TNS4, NOVA1, CHD6, TRPC7, TBX20, YTHDC2, USP44, ADAMTS10, DPP10, PHC1, CGGBP1, NUF2, CRK, EXT1, ARIH2, RIMKLA, WIF1, YWHAZ, MACF1, SP140, IRS1, CYC1, ACSM4, SACM1L,
VEGFC, GREM2, RPL10L, CCR5, ABCD2, RPL31, EIF3F, LRP2, TRIM43, SLC47A2, HS2ST1, OTUD7B, KLHL12, PPP1R14C, SLC39A8, UBE2V2, TLX3, ATXN2, SF1, RBM4, RAB2A, HEY2, CCR1, PSMD2, UMPS,
PYGM, LIMA1, ARL14, GGTA1P, KLHL25, PTP4A2, PLD5, KIRREL3, APP, PIGH, METTL9, ADAM12, LHX5, NXPH1, CDC27, LIPC, SOBP, YPEL2, GJB5, SMARCC1, MAP4K4, TBC1D22A, C1RL, FAM171A1, NKIRAS2,
TLE4, SPAG8, SSTR1, PCDH18, GRIA3, CCR9, PTBP2, MTNR1A, PIPOX, RPS6KA3, PHACTR1, EZH2, DERA, SLCO3A1, HMCN1, TSC22D2, CDH2, APBB1IP, PRDM10, PCDH15, SLC36A3, LAPTM4B, DDX19A, TGFBR2, LMO2,
LRRC55, UAP1L1, FBLIM1, SORCS1, CLEC10A, DLK1, NXPE4, YTHDF3, SPON1, MVK, SAMD9L, ZFP36L1, PPARGC1A, SAR1B, LITAF, FANK1, FOXK1, SLC22A12, FGF10, PCBP1, LY86, RBFOX2, SRC, KCNH3, SP2,
POP1, CAMK1G, CHRD, OSBPL1A, FOXJ3, GK2, GFRA3, KLRD1, CSMD3, KPNA1, KIF1B, GPRIN3, CACNA1C, FERMT2, ATAD2B, STK25, BCAS2, GPR65, GALNT5, SLC39A10, SNTG2, ENTHD1, SH3BGRL2, TMSB10, ACADS,
CDC42EP5, PDHX, ANKRD13B, RAB3GAP2, NLGN1, EEPD1, AP1S1, CCR3, MAPK9, NUP35, NDRG3, ASB1, NSG1, DDR1, TMEM132D, ICA1, RAB43, PDE9A, POU4F1, RDH14, TCF7, CFL1, PHF21A, SLC36A1, STOM,
MAPK8, GLRX3, CCDC33, MKRN1, DENND4A, SGSM2, GCA, SNRNP48, CDH5, PHGR1, TRIM24, GABRG2, TRA2A, UNC119, JTB, STX5, STT3B, LY6G5B, TMEM270, PPM1A, PHETA1, TXN2, KDM5D, SLC4A10, PPP1CB,
AGA, GLYCAM1, DRG1, SOX4, KCMF1, ZNF276, RGS4, JARID2, MATN1, CRHR2, KRT32, PWP1, JAG1, BTNL9, PFN4, DNER, ALPL, PLEKHH1, PDGFC, GFOD1, CAMK1D, FILIP1L, HNRNPA3, LSM2, OPALIN,
GNAI1, ADAMTS2, WWC1, MIR204, HES1, SNTG1, GRK2, SNX16, RRAGC, ARPC2, CACNA1E, DLG4, NKD2, COL4A1, HSFY2, AZIN1, TRIM33, PDCD1LG2, NOG, GRIK5, YIPF6, SLC7A8, SLC38A2, RNF217, SERBP1,
MRPL12, TPX2, CXCR1, UBR2, CTBS, NAF1, RETREG3, PARM1, FSIP1, PATZ1, AHCYL2, RPL24, IRF8, FEZ2, RCC1L, HTR1B, SLC15A4, ATF7IP, GPAT2, RBM43, FUT8, NT5C1A, TMEM18, CDK5R1, DPCD,
GRB14, BTG1, COL19A1, OFD1, DNASE1L3, FBF1, DUSP15, RTN4RL1, KCNK2, GPR82, MTR, SESN3, PSMG1, EDEM1, LPP, NR6A1, GSC, DSP, B3GALNT2, CDR2, SMC5, NTRK3, FLT3, TOX3, MLYCD,
ARHGAP32, C4A, RTL3, CACNA2D1, DDX6, ATG10, RAG2, CIBAR2, DNAJC19, KCNS3, ZFHX4, SH3BP4, VPS37A, ACSL6, PSEN1, IQGAP3, CYYR1, RYK, LLGL1, CRIPT, SFXN4, FOXRED2, MUS81, EGR3, DMD,
B3GALT2, KCTD10, ELOVL6, CGN, COL13A1, YWHAQ, CDC42BPA, MAT2A, ERAP1, COL16A1, POC5, ARID1B, CXXC4, EIF4ENIF1, BAZ2A, CEMIP2, EBAG9, HNF4G, FAM20A, PIEZO2, MCF2, ZSWIM6, MAP3K13, ITGA2, GUCY2D,
AMOT, USP9Y, WDR76, PHF19, C5AR2, CDH11, GPM6B, CLDN14, RAPGEF2, CMTM3, RAB3GAP1, KIF21A, LYZL1, LIX1L, CTSG, SS18, USP24, BZW1, TAFA1, ZFAND3, PRSS38, FAM181B, YBX3, FBXO46, DPPA4,
LRRC32

Experiment (factor, PMID, method, cell type, species): KLF4 25985364 CHIPSEQ ATHEROSCLEROSISLESION MOUSE
